GO term: dolichyl-phosphate beta-D-mannosyltransferase activity
Species: Candida albicans SC5314
Database: Gene Ontology annotations
Description: Catalysis of the reaction: GDP-mannose + dolichyl phosphate = GDP + dolichyl D-mannosyl phosphate.
Identifier: GO:0004582
Synonyms: dolichol-phosphate-mannose synthase activity; DPM synthase activity
Parent terms: is a mannosyltransferase activity
Aspect: molecular function
Evidence codes: IMP mutant phenotype

Genes annotated directly (3):
- DPM1 (dolichyl-phosphate beta-D-mannosyltransferase): contributes to, IMP PMID:26299246
- DPM2 (Dpm2p): contributes to, IMP PMID:26299246
- DPM3 (Dpm3p): contributes to, IMP PMID:26299246
